Organism: Dictyostelium discoideum
Source: Gene Ontology annotations
Aspect: molecular function
Evidence codes: IEA electronic annotation

Genes annotated directly (1):
- nfyB (hypothetical protein): enables, IEA

GO term: DNA-binding transcription activator activity, RNA polymerase II-specific
A DNA-binding transcription factor activity that activates or increases transcription of specific gene sets transcribed by RNA polymerase II.
Identifier: GO:0001228
Synonyms: RNA polymerase II transcription regulatory region sequence-specific DNA binding transcription factor activity involved in positive regulation of transcription; transcriptional activator activity, RNA polymerase II transcription regulatory region sequence-specific DNA binding
Parent terms: is a DNA-binding transcription factor activity, RNA polymerase II-specific; is a DNA-binding transcription activator activity
